Organism: Homo sapiens
Source: Orphanet rare diseases and associated genes

Associated genes (3):
- F2 (coagulation factor II, thrombin): major susceptibility factor, PMID:23073861 PMID:22645618 PMID:21350198
- F5 (coagulation factor V): major susceptibility factor, PMID:23073861 PMID:22721898 PMID:21350198
- PROZ (protein Z, vitamin K dependent plasma glycoprotein): candidate gene tested, (not yet assessed) PMID:21350198 PMID:18677630 PMID:20416992

Disease: Cerebral sinovenous thrombosis
A rare, potentially life-threatening, circulatory system disease characterized by variable signs and symptoms which may include headache, seizures, altered mental status, intracranial hypertension and cavernous sinus syndrome, among others.
Identifier: ORPHA:329217
Parent terms: is a Rare central nervous system and retinal vascular disease
